Organism: Caenorhabditis elegans
Source: Alliance of Genome Resources disease annotations
Evidence codes: IEA electronic annotation

Associated genes (1):
- ptrn-1 (Patronin (microtubule-binding protein) homolog): implicated via orthology, IEA based on CAMSAP1 (Hsa)

Disease: complex cortical dysplasia with other brain malformations 12
A complex cortical dysplasia with other brain malformations characterized by severe to profound neurodevelopmental delay with absent speech, central hypotonia, peripheral spasticity, cortical visual impairment, and dysmorphic craniofacial features that has material basis in homozygous or compound heterozygous mutations in the CAMSAP1 gene on chromosome 9q34.
Identifier: DOID:0061141
Synonyms: CAMSAP1-RELATED NEURONAL MIGRATION DISORDER; CDCBM12; CORTICAL DYSPLASIA, COMPLEX, WITH OTHER BRAIN MALFORMATIONS 12
Parent terms: is a autosomal recessive disease; is a complex cortical dysplasia with other brain malformations
